# Pericytes, Brain

Organism: Homo sapiens
Source: singleCellBase
Tissue: Brain

Markers, PMID 31591580 (2):
- THY1 (Thy-1 cell surface antigen)
- PDGRFbeta

Markers, PMID 32961131 (14):
HIGD1B, CD19, RBFOX1, RGS5, FOXF2, CSPG4, KCNJ8, CD248, PTN, GFAP, PDGFRB, ANPEP, ABCC9, FOXC1

Markers, PMID 32961131 (15):
- FOXC1 (forkhead box C1)
- FOXF2 (forkhead box F2)
- NCAM1 (neural cell adhesion molecule 1)
- PAX5 (paired box 5)
- FOXS1 (forkhead box S1)
- RGS5 (regulator of G protein signaling 5)
- CD19 (CD19 molecule)
- BCL11A (BCL11 transcription factor A)
- SLC6A12 (solute carrier family 6 member 12)
- PDGFRB (platelet derived growth factor receptor beta)
- KCNJ8 (potassium inwardly rectifying channel subfamily J member 8)
- COL9A1 (collagen type IX alpha 1 chain)
- CSPG4 (chondroitin sulfate proteoglycan 4)
- CD248 (CD248 molecule)
- EBF1 (EBF transcription factor 1)

Markers, PMID 32961131 (16):
- MYL9 (myosin light chain 9)
- CD248 (CD248 molecule)
- HOXB2 (homeobox B2)
- COL6A3 (collagen type VI alpha 3 chain)
- CSPG4 (chondroitin sulfate proteoglycan 4)
- FOXS1 (forkhead box S1)
- BMPER (BMP binding endothelial regulator)
- KCNJ8 (potassium inwardly rectifying channel subfamily J member 8)
- FOXF1 (forkhead box F1)
- HOXB4 (homeobox B4)
- TAGLN (transgelin)
- PDGFRB (platelet derived growth factor receptor beta)
- ACTA2 (actin alpha 2, smooth muscle)
- RGS5 (regulator of G protein signaling 5)
- EBF1 (EBF transcription factor 1)
- FOXF2 (forkhead box F2)

Markers, PMID 29915193 (3):
CAV1, DCN, PDGFRB

Markers, PMID 29915193 (3):
ANGPT1 APOE LEPR

Markers, PMID 31042697 (1):
AMBP

Markers, PMID 31042697 (1):
- AMBP (alpha-1-microglobulin/bikunin precursor)

Markers, PMID 31316211 (1):
PDGFRB

Markers, PMID 33082953 (8):
- FN1 (fibronectin 1)
- ACTA2 (actin alpha 2, smooth muscle)
- PDGFRB (platelet derived growth factor receptor beta)
- COL4A2 (collagen type IV alpha 2 chain)
- CSPG4 (chondroitin sulfate proteoglycan 4)
- MCAM (melanoma cell adhesion molecule)
- THY1 (Thy-1 cell surface antigen)
- COL4A1 (collagen type IV alpha 1 chain)

Subtypes: Brain pericytes; Lung pericytes; Pericyte group1; Pericyte group2
Papers: Single-cell immune landscape of Human atherosclerotic plaques | Single-Cell Analyses Identify Brain Mural Cells Expressing CD19 as Potential Off-Tumor Targets for CAR-T Immunotherapies | Direct pericyte-to-neuron reprogramming via unfolding of a neural stem cell-like program | Single-cell transcriptomic analysis of Alzheimer's disease | Neuronal vulnerability and multilineage diversity in multiple sclerosis
